Organism: Mus musculus
Source: miEAA, miRTarBase mature

microRNAs (2):
mmu-miR-362-5p, mmu-miR-9-5p

microRNA set: Dram2
